regulation of cardiac muscle hypertrophy in response to stress
Macaca mulatta, Gene Ontology annotations

Any process that modulates the frequency, rate or extent of cardiac muscle hypertrophy in response to stress.

Identifier: GO:1903242
Parent terms: is a regulation of cardiac muscle hypertrophy; is a regulation of cardiac muscle adaptation; is a regulation of response to stress
Regulates: regulates cardiac muscle hypertrophy in response to stress
Child terms with annotated genes: negative regulation of cardiac muscle hypertrophy in response to stress (2); positive regulation of cardiac muscle hypertrophy in response to stress (1)
Aspect: biological process
Evidence codes: IEA electronic annotation

Genes annotated directly (1):
- BMP10 (bone morphogenetic protein 10): involved in, IEA

Further genes annotated to more specific terms (3):
- TRPC3 (transient receptor potential cation channel subfamily C member 3)
- LMNA (lamin A/C)
- ATP2B4 (ATPase plasma membrane Ca2+ transporting 4)
